Organism: Xenopus tropicalis
Source: Gene Ontology annotations
Aspect: molecular function
Evidence codes: ISS sequence or structural similarity

Genes annotated directly (1):
- pacc1: enables, ISS

GO term: pH-gated chloride channel activity
A gated channel activity that enables the transmembrane transfer of a chloride ion by a channel that opens in response to a change in pH.
Identifier: GO:0061797
Parent terms: is a chloride channel activity; is a ligand-gated monoatomic anion channel activity; is a pH-gated monoatomic ion channel activity
